Compounds and their targets, Probes & Drugs
Organism: Homo sapiens

PD193365: CIF (substrate; covalent)
PD193367: CIF (substrate; covalent)
PD193369: CIF (substrate; covalent)
PD195014: CIF (substrate; covalent)
GLITAZONE: CISD1 (biochemical pActivity 4.85)
NL-1: CISD1 (biochemical pActivity 5.13); MAOB (biochemical pActivity 5.62); CISD2 (biochemical pActivity 4.53)
Resveratrol Potassium3-Sulfate: CISD1 (biochemical pActivity 5.47); PTGS2 (biochemical pActivity 5.12); PTGS1 (biochemical pActivity 5.44)
PD228381: CISD1 (biochemical pActivity 6.18)
PD129968: CISD1 (biochemical pActivity 6.75); PIM2 (biochemical pActivity 7.0); PIM1 (biochemical pActivity 4.35)
Cisd2 agonist 2: CISD2 (cellular pActivity 6.72)
Cisd2 agonist 1: CISD2 (cellular pActivity 7.47)
ML231: CIT2 (biochemical pActivity 5.24)
NSC689857: CKS1B (biochemical pActivity 4.44); SKP2 (biochemical pActivity 4.44)
Skp2 inhibitor 3: CKS1B (biochemical pActivity 5.31); SKP2 (biochemical pActivity 5.31)
PD148665: CKS1B (biochemical pActivity 6.08); SKP2 (biochemical pActivity 6.08)
Skp2 inhibitor 2: CKS1B (biochemical pActivity 6.24); SKP2 (biochemical pActivity 6.24); SKP1 (biochemical pActivity 6.24)
Ubiquitination-IN-1: CKS1B (biochemical pActivity 6.77); SKP2 (biochemical pActivity 6.77)
PD243576: CKX2 (biochemical pActivity 5.72); AHK4 (biochemical pActivity 5.16); AHK3 (biochemical pActivity 4.68)
S-(-)CPP: CLCN1 (blocker)
S-(-)CPB: CLCN1 (blocker)
NMD670: CLCN1 (inhibitor; biochemical pActivity 5.8)
COBIPROSTONE: CLCN2 (activator; drug target)
AK-42: CLCN2 (inhibitor; cellular pActivity 7.77)
Lubiprostone: CLCN2 (opener, activator, inducer; drug target)
NS5818: CLCN7 (blocker; biochemical pActivity 4.3)
PD051097: CLCNKB (blocker); CLCNKA (blocker)
GlcC14C18: CLEC4E (agonist; biochemical pActivity 10.0)
ML189 Analog: CLK1 (biochemical pActivity 4.99); DYRK1A (biochemical pActivity 4.96)
TG693: CLK1 (biochemical pActivity 6.95)
CLK1-IN-3: CLK1 (biochemical pActivity 8.3); DYRK1A (biochemical pActivity 5.82)
ALTERNARIOL: CLK2 (biochemical pActivity 6.15)
CLK1/2-IN-1: CLK2 (biochemical pActivity 6.44)
PD134312: CLK2 (biochemical pActivity 7.27); CLK1 (biochemical pActivity 5.84)
SRI-29329: CLK2 (biochemical pActivity 7.8); CLK4 (biochemical pActivity 7.07); CLK1 (biochemical pActivity 7.11; cellular pActivity 4.93)
CLK1/2-IN-2: CLK2 (biochemical pActivity 8.62); CLK1 (biochemical pActivity 8.96)
MW05: CLK2 (inhibitor; biochemical pActivity 5.84); CLK1 (inhibitor; biochemical pActivity 5.65); CLK4 (inhibitor; biochemical pActivity 6.51)
GW819077X: CLK2 (inhibitor; biochemical pActivity 6.02); CDK2 (biochemical pActivity 5.6); GSK3B (biochemical pActivity 6.82)
MW01: CLK2 (inhibitor; biochemical pActivity 6.44); CLK1 (inhibitor; biochemical pActivity 6.6); CLK4 (inhibitor; biochemical pActivity 7.85)
rogocekib: CLK2 (inhibitor; biochemical pActivity 8.85)
KuWal151: CLK3 (biochemical pActivity 7.55); CLK2 (biochemical pActivity 6.29); CLK1 (biochemical pActivity 7.06)
